DLK2
Homo sapiens, Enrichr library BioPlex 2017

Set type: proteins that physically interact with the named protein or belong to its complex
Resource: http://bioplex.hms.harvard.edu/

Genes (27):
- TNPO2 (transportin 2)
- STAT3 (signal transducer and activator of transcription 3)
- LRRC8E (leucine rich repeat containing 8 VRAC subunit E)
- EIF2AK3 (eukaryotic translation initiation factor 2 alpha kinase 3)
- ASPHD2 (aspartate beta-hydroxylase domain containing 2)
- LRBA (LPS responsive beige-like anchor protein)
- NOTCH1 (notch receptor 1)
- TARBP1 (tRNA guanosine 2 -O-methyltransferase TARBP1)
- ZDHHC18 (zDHHC palmitoyltransferase 18)
- LCLAT1 (lysocardiolipin acyltransferase 1)
- VEZT (vezatin, adherens junctions transmembrane protein)
- LRP10 (LDL receptor related protein 10)
- LOC100507680
- LRP2 (LDL receptor related protein 2)
- GBF1 (golgi brefeldin A resistant guanine nucleotide exchange factor 1)
- XPO7 (exportin 7)
- LRRC8A (leucine rich repeat containing 8 VRAC subunit A)
- NOTCH3 (notch receptor 3)
- SLC22A23 (solute carrier family 22 member 23)
- METAP2 (methionyl aminopeptidase 2)
- ALG5 (ALG5 dolichyl-phosphate beta-glucosyltransferase)
- TYW1 (tRNA-yW synthesizing protein 1 homolog)
- RNF213 (ring finger protein 213)
- LDLR (low density lipoprotein receptor)
- RABGAP1L (RAB GTPase activating protein 1 like)
- SLC7A2 (solute carrier family 7 member 2)
- RABGAP1 (RAB GTPase activating protein 1)
